BL3509 (KDM4A)
Homo sapiens, Harmonizome dataset NURSA Protein Complexes

Set type: protein complex
Association: protein-protein complex associations by identification of protein in complex recovered using IP-MS
Measurement: protein complex by immuno-precipitation followed by mass spectrometry

Genes (421):
ABHD14B, ACTC1, ACTG1, ACTG2, ACTL6A, ACTN4, AGFG1, AHNAK, AIP, ANLN, ANXA2, API5, ARAF, ARF3, ARF4, ARHGAP9, ARHGEF2, ARID2, ATAD5, ATG3, ATP6V1H, ATR, ATXN10, BACC1, BAG6,
BANP, BHLHE40, BLM, BPIFB6, BRD2, BRD4, BUB1B, BUB3, C22orf23, CACYBP, CAND1, CAPG, CCAR2, CCNB1, CCT2, CCT3, CCT4, CCT5, CCT6A, CCT7, CCT8, CDC42EP4, CDK12, CDKN2AIP, CENPM,
CEP97, CHD5, CHD8, CHTF18, CILP, CIZ1, CKAP5, CLASP1, CLASP2, CMIP, CNOT1, CNOT11, CNOT3, COPZ1, CPSF3, CRBN, CSE1L, CTNND1, CUL2, CUL4A, CWF19L1, DCUN1D5, DDX17, DDX19A, DDX39A,
DDX3X, DDX3Y, DDX42, DDX46, DDX5, DDX56, DDX6, DEK, DIAPH1, DIAPH3, DIDO1, DMAP1, DNAH5, DNAJA1, DNM2, DSP, DYM, DYNLL2, ECT2, EEF1A1, EEF1A2, EEF1G, EFTUD2, EIF2S2, EIF3B,
EIF3F, EIF3K, EIF3M, EIF4A1, EIF4A2, EIF4A3, ELAVL1, ELF1, ELF2, EPRS1, ERCC3, ERCC6L, ESPL1, EXOC4, EXOSC10, FAAP24, FAF1, FAM120B, FAM50B, FAM76B, FAM91A1, FANCG, FANCI, FASN, FEN1,
FIP1L1, FLNA, GAPDH, GAPVD1, GARS1, GATAD2A, GATAD2B, GCN1, GSDME, GTF2E1, GTF2I, GTF3C2, GTF3C3, GTF3C4, GTF3C5, GTSE1, H2BC10, H4C1, HCFC1, HDAC1, HDAC2, HDLBP, HELLS, HIP1R, HLTF,
HNRNPH1, HNRNPK, HNRNPLL, HNRNPM, HNRNPU, HRNR, HSP90AA1, HSP90AB1, HSPA1B, HSPA1L, HSPA2, HSPA5, HSPA6, HSPA8, HSPA9, HSPB1, HSPD1, IARS1, IGFBP3, INTS3, IPO5, IQGAP1, IRF2BP1, IRF2BP2, JUND,
JUP, KDM1B, KDM2A, KDM4A, KDM4B, KHDRBS1, KIF11, KIF23, KIF2C, KIFC1, KNSTRN, KPNA1, KPNA2, KPNB1, LAMB4, LASP1, LIG1, LIN54, LMNA, LOC284009, LPP, LUC7L3, MAD1L1, MAGED2, MAN2A2,
MAP2K7, MARK4, MATR3, MBD3, ME2, MED12, MED15, MRE11, MRPL13, MSH2, MSH6, MTA2, MYH11, MYH9, MYL6, NACC1, NCAPD3, NCAPH, NCAPH2, NCBP1, NDRG1, NELFA, NELFB, NELFCD, NFIB,
NFRKB, NIBAN2, NOP58, NPPC, NSUN2, NSUN5, NUDC, NUMA1, NUP133, NUP153, NUP155, NUP205, NUP214, NUP93, OPLAH, OXSR1, PABPC1L, PARP1, PARP4, PATL1, PAX7, PBRM1, PCBP1, PCBP2, PCBP3,
PDCD6IP, PDS5A, PDXDC1, PHF10, PHGDH, PIAS2, PIAS4, PKN1, PLA2G4A, POLD1, POLR1C, POLR2A, PPFIA1, PPP1R10, PPP2R1B, PRC1, PRDX1, PRDX2, PRDX6, PRIM2, PRKAA1, PRPF3, PRPF40A, PRPH, PSMC2,
PSMD11, PSMD4, PSME2, PTBP1, PTP4A2, PUF60, QKI, RACGAP1, RAD18, RAD50, RANGAP1, RARS1, RAVER1, RBBP5, RBCK1, RBM22, RBM25, RBM26, RBM33, RBM39, RFC1, RFC2, RFC3, RFC4, RFC5,
RFXAP, RIF1, RIN1, RPA1, RPA2, RPRD2, RPS13, RPS18, RPS6KA4, RPS8, RRM2, RTF1, RUVBL1, RUVBL2, RXRB, SAMD1, SAMHD1, SBNO1, SCAF4, SCAF8, SCRIB, SEPTIN5, SEPTIN8, SEPTIN9, SF3B1,
SFN, SFPQ, SGF29, SH3BP2, SH3GL1, SKP1, SLC9A2, SMARCA4, SMARCA5, SMARCAD1, SMARCB1, SMARCC2, SMARCD1, SMARCD2, SMARCE1, SMC1A, SMC2, SMC3, SMC4, SND1, SNRNP200, SNU13, SPTAN1, SPTBN1, SRFBP1,
SRP14, SRP54, SRSF7, STAT1, STAT3, STAT5B, STK25, SYMPK, TAF5L, TAF6, TAF9, TAF9B, TARDBP, TBL1XR1, TCOF1, TELO2, TIAL1, TLE3, TLK2, TLN1, TNPO1, TOP2A, TOPBP1, TOX4, TPR,
TPX2, TRIM25, TRIM28, TRIM33, TRIP13, TSEN34, TTK, TUBA1B, TUBA1C, TUBA3E, TUBAL3, TUBB, TUBB2A, TUBB4B, TUBB6, TUBB7P, TUBG2, U2AF1, UBA52, UBE2M, UBE2S, UBE2T, UBE2Z, UBR5, UFD1,
VARS1, VIM, VPS52, WDR48, WDR5, WIZ, WRNIP1, XPO1, XRCC6, YRDC, YWHAG, YY1, ZC3H11A, ZC3HAV1, ZC3HAV1L, ZC3HC1, ZFR, ZGPAT, ZW10, ZWINT, ZYX
